# Pelvic epithelial cell, Fetal kidney

Organism: Homo sapiens
Source: CellMarker 2.0
Tissue: Fetal kidney
Condition: normal

Marker genes (1):
- KRT17 (keratin 17): experiment (PMID 31604275)

Cell Ontology: CL:0000066
Papers: Spatiotemporal immune zonation of the human kidney. Science (New York, N.Y.) 2019 (PMID 31604275)
